# PMC3102637-1471-2105-12-99-S2.XLSX-11 Sigpathways In AA P 0 001-Unnamed 27 TEAD1

Organism: Homo sapiens
Source: Enrichr library Rummagene transcription factors
Set type: gene sets mined from supplementary tables of open-access papers
Resource: https://rummagene.com/

Genes (10):
- ST3GAL2 (ST3 beta-galactoside alpha-2,3-sialyltransferase 2)
- ITPR2 (inositol 1,4,5-trisphosphate receptor type 2)
- ADRA1A (adrenoceptor alpha 1A)
- ITGA3 (integrin subunit alpha 3)
- ITPR1 (inositol 1,4,5-trisphosphate receptor type 1)
- COL6A6 (collagen type VI alpha 6 chain)
- EFNB1 (ephrin B1)
- CLCA4 (chloride channel accessory 4)
- GUCY1A2 (guanylate cyclase 1 soluble subunit alpha 2)
- CHRND (cholinergic receptor nicotinic delta subunit)

Study: PMC3102637
